# Recurrent shoulder dislocation

Organism: Homo sapiens
Source: Human Phenotype Ontology gene annotations

Shoulder dislocation occurring repeated times.

Genes with this phenotype in their diseases (2):
- COL1A2 (collagen type I alpha 2 chain): Cardiac-valvular Ehlers-Danlos syndrome (ORPHA:230851, occasional)
- LMNA (lamin A/C): dilated cardiomyopathy-hypergonadotropic hypogonadism syndrome (OMIM:212112, 1/1)

Identifier: HP:0031610
Synonyms: Multiple shoulder dislocation
Parent terms: is a Shoulder dislocation; is a Recurrent joint dislocation
